Relations of Homo sapiens SHOC2 in curated interaction databases, through Pathway Commons

SHOC2 interacts with ALDOB (BioGRID) [PMID 33961781]; ALDOC (IntAct/BioGRID) [PMID 31980649]; ANXA1 (IntAct/BioGRID) [PMID 31980649]; ANXA6 (IntAct/BioGRID) [PMID 31980649]; APP (BioGRID) [PMID 21832049]; ASNS (IntAct/BioGRID) [PMID 31980649]; ATIC (IntAct/BioGRID) [PMID 31980649]; CBARP (BioGRID) [PMID 33961781]; DISC1 (IntAct/BioGRID) [PMID 29961565]; E2F3 (IntAct) [PMID 22157815]; EP300 (BioGRID) [PMID 33742100]; ERBIN (IntAct/HPRD) [PMID 16301319]; ESR1 (IntAct/BioGRID) [PMID 21182205]; ESR2 (BioGRID) [PMID 29509190]; FBXW7 (BioGRID) [PMID 30865892]; G6PD (IntAct/BioGRID) [PMID 31980649]; GLO1 (IntAct/BioGRID) [PMID 31980649]; GOT2 (IntAct/BioGRID) [PMID 31980649]; H1-2 (IntAct/BioGRID) [PMID 30021884]; H2BC12L (IntAct/BioGRID) [PMID 30021884]; HBB (BIND) [PMID 1552945]; HLA-A (IntAct/BioGRID) [PMID 31980649]; HLA-C (IntAct/BioGRID) [PMID 31980649]; HMGN2 (IntAct/BioGRID) [PMID 30021884]; HRAS (IntAct/BioGRID/HPRD) [PMID 10783161, 16301319, 30865892].
SHOC2 interacts with HSPB1 (IntAct/BioGRID) [PMID 31980649]; HUWE1 (BioGRID) [PMID 25022756, 26519477, 34553755]; IDH1 (IntAct/BioGRID) [PMID 31980649]; JUP (IntAct/BioGRID) [PMID 31980649]; KNSTRN (BioGRID) [PMID 35831314]; KRAS (BioGRID/HPRD) [PMID 9674433, 10783161, 34079125]; LZTR1 (BioGRID) [PMID 30368668]; MAPRE1 (IntAct/BioGRID) [PMID 31980649]; MAPT (IntAct) [PMID 35063084]; MKI67 (IntAct/BioGRID) [PMID 26949251]; MRAS (BioGRID) [PMID 25022756, 26519477]; MTOR (BioGRID) [PMID 30865892]; MYC (IntAct/BioGRID) [PMID 17314511]; NRAS (HPRD) [PMID 9674433]; OGT (BioGRID) [PMID 32994395]; OLA1 (IntAct/BioGRID) [PMID 31980649]; OPTN (BioGRID) [PMID 33545068]; PGK1 (IntAct/BioGRID) [PMID 31980649]; PLCL2 (IntAct/BioGRID) [PMID 27173435]; PNP (IntAct/BioGRID) [PMID 31980649]; PPP1CA (IntAct/BioGRID) [PMID 26186194, 27880917, 28514442, 31980649, 33961781]; PPP1CB (IntAct/BioGRID) [PMID 27880917]; PPP1CC (IntAct/BioGRID) [PMID 24366813, 26186194, 27880917, 28514442, 33961781]; PPP1R3A (BioGRID) [PMID 24366813]; PRDX5 (IntAct/BioGRID) [PMID 31980649].
SHOC2 interacts with PRPS1 (IntAct/BioGRID) [PMID 31980649]; PSMC5 (BioGRID) [PMID 26519477]; RAF1 (BioGRID/HPRD) [PMID 10783161, 25022756, 26519477]; RPTOR (BioGRID) [PMID 30865892]; SLC35F5 (IntAct/BioGRID) [PMID 27173435]; SNW1 (IntAct/BioGRID) [PMID 20467437]; SUGT1 (IntAct/BioGRID) [PMID 25036637, 31980649]; THUMPD2 (BioGRID) [PMID 35831314]; TMEM14C (IntAct/BioGRID) [PMID 31980649]; TPPP (BioGRID) [PMID 35831314]; TPT1 (IntAct/BioGRID) [PMID 31980649]; TRIM25 (BioGRID) [PMID 29117863]; TRIM27 (BioGRID) [PMID 34553755]; TRIM67 (BioGRID) [PMID 36215168]; TUBB3 (IntAct/BioGRID) [PMID 31980649]; TUFM (IntAct/BioGRID) [PMID 31980649]; USP46 (BioGRID) [PMID 34553755]; USP7 (BioGRID) [PMID 34553755]; VCP (BioGRID) [PMID 34553755]; YWHAB (IntAct/BioGRID) [PMID 31980649]; YWHAE (IntAct/BioGRID) [PMID 31980649].